microRNA set: GUAGGGA
Species: Rattus norvegicus
Database: miEAA, miRBase Seed family mature

microRNAs (1):
- rno-miR-135a-3p
